# paraventricular nucleus, peduncular or principal part

Organism: Mus musculus
Source: Enrichr library Allen Brain Atlas
Set type: genes expressed above or below the brain average in a brain structure
Resource: http://www.brain-map.org/

Up-regulated or higher (301):
Muc15, Srp72, Sox2, Qpctl, C2ORF57, Acadsb, Ccdc78, Dnai3, Arl10, Stard3nl, Rdh14, Gpr171, Rps12, Shc1, Ccdc82, Pgrmc1, Hc, Col22a1, Ints8, Il27ra, Fah, Atoh1, Arhgap36, Hspa5, Sgsm1,
Esr2, Greb1, Ttll8, Gabrg3, Magel2, Gsx1, Rhbdd2, Gnai2, Adamts12, Dync2h1, Th, Aldh4a1, Atp13a5, Asl, Hspa13, Fgfr3, Bub3, Gdpd2, Nova1, Gpld1, Fezf1, Tro, Fhl1, Ern1, Amhr2,
Rgs5, Galr1, Slc9a3, Usp11, Rtl5, Gnl3l, Ece2, Gad2, Calcr, Gabrq, Slc25a13, Dapl1, Mzf1, Exoc3, Smad5, Pcdh17, Six3, Creb1, Rpl10, Gabrg1, Dynlt4, Eef1d, Sfxn1, Neu2, Rs1,
Asb4, Tm4sf20, Slc5a12, Spag16, Hyou1, Zcchc12, Esr1, Marchf7, Cfap100, Adgrg1, Rxfp3, Zmym3, Surf4, Glg1, Otp, Hdac7, Gal, Pmch, Zfp830, Rpl19, Commd8, Ate1, Tmx1, Tmem176a, C17ORF80,
Mmachc, Dnajc11, Pusl1, Atg4a, Sst, C17ORF89, Ccdc180, Gpr17, Ly96, Efcab9, Isl1, ZNF519, Spint2, Cldn5, Tmed3, Stard4, Erp29, Abat, Fads2, Afp, Krt8, RSPH3, Slc6a11, Frat1, Frmpd2,
Canx, Nr5a1, Ifne, Wsb1, Ucn3, Pam, Atp13a4, Mapk15, Baiap3, Grb10, Rps2, Pgrmc2, Huwe1, Peg10, Itih3, Ring1, Psmb4, Foxj1, Ctss, Npb, Slc1a3, Vat1l, C2ORF49, HMP19, Faim2,
AW554918, Tent5a, Prmt2, Nktr, Cfap52, Tmco1, Clca2, Trim45, Lfng, Cgref1, Odad4, Nnat, Sdc2, Tmed4, Cnn2, Gpx3, Spef2, Gps1, Mesd, P3h3, Glra2, Mageh1, Oprk1, Dnajb9, Cartpt,
Fkbp4, Ly6h, C14ORF39, Prpf4, C16ORF52, Chrm5, Mlst8, Lrrc46, Rbbp6, Slitrk6, Hook2, Tra2b, Maob, Vax1, Ascl1, Rnpc3, Trh, Pcbp4, Mdc1, Slc33a2, Hap1, Myd88, Coq8b, LOC100507656, Lrrc36,
Amy2b, Cd200, Nenf, Or4q3, Ddr1, Samd14, Rcn1, Dcaf7, Grtp1, Avp, Fcrla, Clec1b, Zfp57, Pdgfra, Bahcc1, Fxyd6, Pcsk1n, Vat1, Fign, Cdh1, Tial1, Arhgap27, Samsn1, Spcs2, Bcl2l14,
Pdia6, Fis1, Xbp1, Gjb6, Fbxo10, Got1l1, Cadm1, Pou5f2, Donson, Caprin2, Gap43, Pcsk1, Camsap1, Disp3, LOC728392, Podxl2, Napepld, Tmx4, Ednra, N4bp2, Gpr101, Cd99l2, Aatf, Erp44, Fam20b,
Arhgap4, Aida, Cbln4, Pitpnm1, Zdbf2, Zfp280d, Ctxn2, Get1, Mbd6, Siglecl1, Kcnmb1, Sptlc3, Pdxk, Clcn5, Calb1, Slc37a1, Exosc6, Sema6c, Tspan10, Rcn2, Zcchc18, Sim1, Tmem176b, Arl4a, Angpt1,
Ift172, Rsbn1l, Lbx1, Apoa5, Adamts1, Gtf2h2, Oxt, Art5, S100pbp, Cnga4, Hsp90b1, Gpr50, Glp1r, Rpn1, Fktn, Gja1, Kcna5, Tmem41a, Dlk1, Tmem212, Epm2aip1, Scg2, CYP2J2, Ngb, Mrgpre,
Cul7

Down-regulated or lower (300):
Arhgap15, Acot1, Cfap70, C8b, Snx17, Depdc1a, Cep76, Gdnf, Cops9, Ffar3, Asprv1, Hyal2, Eri2, Itgb4, Nif3l1, Insc, C8ORF59, Saxo4, Ipp, Ankrd33, Rabgef1, Cyp27b1, Harbi1, Lactb, Tmed7,
Wdr44, Hspb6, Pyroxd1, Zfp422, Zc3h4, Plin3, Asf1a, Eif5b, Actrt2, Rbak, F13b, Gbgt1, Nlrp6, Hnrnph2, Skic3, Erf, Sharpin, Alg1, Kif17, Cpn2, Hoxb9, Lgi2, Mzt1, Abcd2, Fbxo2,
Plpp6, Tmem87a, Slc28a1, Irf2, Mlxip, Dio3, Neto2, Slc30a8, Arhgef19, Zwilch, Ccr7, Atg14, Kcnk6, DAZ2, Guca2a, Pgap3, Arl6ip6, Nxn, Erich6b, Npr3, Ckm, Pofut1, Acbd6, Tbc1d22a, Zbtb11,
Trim38, Mindy2, Cln8, Zdhhc3, Ikzf5, Efl1, Zar1, Zbtb43, Pla2g4b, Tk1, Psca, Gys1, Fam98b, ATP5J2-PTCD1, Tob2, Slc13a4, Pdzd8, Gpr18, Ift20, Kctd5, Sytl1, Scn4b, Ctbs, Trdmt1, Mrpl41,
Tmc5, B4galnt3, C7ORF62, Apobec2, Ranbp17, Mmp2, Cd14, Uts2r, Exoc2, Syce2, Septin6, Esco2, Plekho1, Dna2, Tusc1, Myoc, Gata6, Zik1, Sertad3, Cyb5d2, C16ORF86, Fbxl14, Tiprl, Clip1, Pus10,
Ptpre, Clec12b, Dnai1, B3gnt4, Actl7a, Ccdc93, Triap1, Phlda2, Il11ra1, Mageb18, Lama5, Hsd17b1, Gins3, Ubap1, Cby2, Nr4a2, Hoxd1, Slc36a3, Cd226, Marchf10, Borcs8, Rbpms2, Bri3, Fanca, Zfp322a,
Tpx2, Cyth4, Tgfbr3, Lig4, Gpr152, Or2c1, Lrrk1, Pop1, Pfkfb1, Cybrd1, SLC22A25, Rab23, Jakmip2, Gp9, Mtpap, Polr2h, Tmem170, Mcm5, Sec14l4, Mblac2, Snap23, Stab2, Mab21l3, Cela2a, Ttc23,
Faf1, Lrp12, Lrrc56, Nol8, Porcn, Mark2, CCL13, Lrrn4, Ecm1, Krt71, Gphb5, Mrpl21, Slc25a37, Kcnab3, Ntng2, Pxmp4, Nmrk2, Hltf, Kcnj11, Mfsd8, Pabpc1l, Gna13, Hmgcl, Cldn16, Sox15,
Rbm28, Tbp, Nat8, Cldn14, Zfp217, Duoxa2, Ccdc157, Scgb1a1, Dcp2, Dhps, Wasf3, Magea10, Tnni2, Slc37a4, Traf3, Fbxo27, Gcdh, Las1l, Plscr5, Esf1, Slc7a2, Lcp2, Def6, Cdx4, Vti1a,
Recql, Mutyh, Blzf1, Manea, Ube2b, Otc, Ddx20, Slco5a1, Ints6l, Stat5a, Gpr150, Psd4, Tmem81, Knl1, C6ORF163, LOC101928761, Cd2, Acox2, Fkbp7, Fpr2, Septin12, Ankrd29, Pigc, Dbp, Vnn1,
Slc25a21, Gml, Krt76, C16ORF74, Slc19a3, Micos10, Ccdc85b, Asgr1, Rbpj, Rbp7, Hapln1, REN, Diras2, Rassf6, Irf4, Man2a1, Plk1, Fam111a, Sftpd, Ripk1, Prkd2, Zfand1, Myo1f, Pibf1, Sema3e,
Nr6a1, C9ORF43, Fbxw9, Mamdc2, Tnfsf4, Rad52, Trnau1ap, Fitm2, Tmem140, Gtf2e2, Hspb1, CYHR1, Orc1, Prkag3, Tfdp2, Snf8, Tmem69, Oaz3, Slc7a6os, Npm2, Pgap6, Dpp7, Eno3, Mro, Nkpd1
